Signature: StemCell_Nakamura09_49genes
Species: Homo sapiens
Database: GeneSigDB
Description: TABLE 1. Up-regulated (increased expression of 2.0 or more) Genes in SHED (stem cells from human exfoliated deciduous teeth)
Tissue: Stem Cell
Study organism: Human
Platform: Agilent_HumanGenome
Source paper: PMID 19840643, Table11

Genes (46):
SLC14A1 SPAG16 SYNPO2L NDC80 NUDT10 TRPA1 NEK2 SFRP1 TSPAN2 EPHA4 ITGB8 PTGIS WNT2 HAPLN1 BNC2 MMP3 KCNK1 RHOU CLMP ACKR2 LRRTM2 CFI MKX MCTP2 B3GNT5
SPON1 ITGA6 PDPN CSGALNACT1 CCDC102B RAB33B SHISA3 VPS50 KRTAP1-1 NFE2L3 TNFRSF19 HS3ST1 FLRT3 COLEC12 ANXA3 BCL2A1 WNT16 LRATD1 ALDH1A3 RCSD1 TMSB15A
